olsalazine
Homo sapiens, Probes & Drugs

Targets (12):
- PTGS2 (prostaglandin-endoperoxide synthase 2): inhibitor
- KMT2A (lysine methyltransferase 2A): biochemical pActivity 4.4
- MEN1 (menin 1): biochemical pActivity 4.4
- KDR (kinase insert domain receptor): biochemical pActivity 4.91
- BLVRB (biliverdin reductase B): biochemical pActivity 7.16
- PTGS1 (prostaglandin-endoperoxide synthase 1): inhibitor
- PPARG (peroxisome proliferator activated receptor gamma): agonist; drug target
- HTT (huntingtin): biochemical pActivity 4.45
- TPMT (thiopurine S-methyltransferase): inhibitor
- PDE4A (phosphodiesterase 4A): biochemical pActivity 4.88
- XDH (xanthine dehydrogenase): inhibitor
- ALOX5 (arachidonate 5-lipoxygenase): inhibitor; drug target
